Set: feeding behavior
Species: Homo sapiens
Database: Harmonizome dataset GO Biological Process Annotations 2015
Description: Behavior associated with the intake of food. (Gene Ontology, GO_0007631)
Link: http://amigo.geneontology.org/amigo/term/GO:0007631
Set type: biological process

Genes (86):
- ACE2 (angiotensin converting enzyme 2)
- ADM2 (adrenomedullin 2)
- ADRB3 (adrenoceptor beta 3)
- AGRP (agouti related neuropeptide)
- AGT (angiotensinogen)
- APLP2 (amyloid beta precursor like protein 2)
- APP (amyloid beta precursor protein)
- ASIP (agouti signaling protein)
- ATP8A2 (ATPase phospholipid transporting 8A2)
- BBS12 (Bardet-Biedl syndrome 12)
- BDNF (brain derived neurotrophic factor)
- BRS3 (bombesin receptor subtype 3)
- BSX (brain specific homeobox)
- CALCA (calcitonin related polypeptide alpha)
- CARTPT (CART prepropeptide)
- CCK (cholecystokinin)
- CCKAR (cholecystokinin A receptor)
- CCKBR (cholecystokinin B receptor)
- CHRNB2 (cholinergic receptor nicotinic beta 2 subunit)
- CNTFR (ciliary neurotrophic factor receptor)
- CPT1A (carnitine palmitoyltransferase 1A)
- CRH (corticotropin releasing hormone)
- DACH1 (dachshund family transcription factor 1)
- DERL2 (derlin 2)
- DMBX1 (diencephalon/mesencephalon homeobox 1)
- DRD1 (dopamine receptor D1)
- DRD2 (dopamine receptor D2)
- FOS (Fos proto-oncogene, AP-1 transcription factor subunit)
- FYN (FYN proto-oncogene, Src family tyrosine kinase)
- GAL (galanin and GMAP prepropeptide)
- GALR2 (galanin receptor 2)
- GALR3 (galanin receptor 3)
- GCG (glucagon)
- GHRL (ghrelin and obestatin prepropeptide)
- GHSR (growth hormone secretagogue receptor)
- GIGYF2 (GRB10 interacting GYF protein 2)
- GLS (glutaminase)
- GRIN1 (glutamate ionotropic receptor NMDA type subunit 1)
- GRIN2B (glutamate ionotropic receptor NMDA type subunit 2B)
- GRM7 (glutamate metabotropic receptor 7)
- HAND2 (heart and neural crest derivatives expressed 2)
- HCRT (hypocretin neuropeptide precursor)
- HCRTR1 (hypocretin receptor 1)
- HCRTR2 (hypocretin receptor 2)
- HELT (helt bHLH transcription factor)
- HRH3 (histamine receptor H3)
- HTR1B (5-hydroxytryptamine receptor 1B)
- HTR2C (5-hydroxytryptamine receptor 2C)
- IAPP (islet amyloid polypeptide)
- LEP (leptin)
- MC4R (melanocortin 4 receptor)
- MCHR1 (melanin concentrating hormone receptor 1)
- MRAP2 (melanocortin 2 receptor accessory protein 2)
- NEGR1 (neuronal growth regulator 1)
- NMU (neuromedin U)
- NMUR2 (neuromedin U receptor 2)
- NPW (neuropeptide W)
- NPY (neuropeptide Y)
- NPY1R (neuropeptide Y receptor Y1)
- NPY5R (neuropeptide Y receptor Y5)
- NTRK2 (neurotrophic receptor tyrosine kinase 2)
- OXT (oxytocin/neurophysin I prepropeptide)
- OXTR (oxytocin receptor)
- P2RY1 (purinergic receptor P2Y1)
- PEX13 (peroxisomal biogenesis factor 13)
- PHF21A (PHD finger protein 21A)
- PMCH (pro-melanin concentrating hormone)
- POU4F1 (POU class 4 homeobox 1)
- PPY (pancreatic polypeptide)
- PRLH (prolactin releasing hormone)
- PRLHR (prolactin releasing hormone receptor)
- PYY (peptide YY)
- REN (renin)
- RMI1 (RecQ mediated genome instability 1)
- STAT3 (signal transducer and activator of transcription 3)
- STRA6 (signaling receptor and transporter of retinol STRA6)
- TACR1 (tachykinin receptor 1)
- TCF15 (transcription factor 15)
- TH (tyrosine hydroxylase)
- TRH (thyrotropin releasing hormone)
- UBE2Q1 (ubiquitin conjugating enzyme E2 Q1)
- UBR3 (ubiquitin protein ligase E3 component n-recognin 3)
- UCHL1 (ubiquitin C-terminal hydrolase L1)
- UCK2 (uridine-cytidine kinase 2)
- UCN (urocortin)
- USP46 (ubiquitin specific peptidase 46)
